GO term: seryl-tRNA aminoacylation
Species: Drosophila melanogaster
Database: Gene Ontology annotations
Description: The process of coupling serine to seryl-tRNA, catalyzed by seryl-tRNA synthetase. The seryl-tRNA synthetase is a class-II synthetase. The activated amino acid is transferred to the 3'-OH group of a serine-accetping tRNA.
Identifier: GO:0006434
Parent terms: is a tRNA aminoacylation for protein translation
Child terms with annotated genes: mitochondrial seryl-tRNA aminoacylation (2)
Aspect: biological process
Evidence codes: IBA biological aspect of ancestor; IEA electronic annotation; TAS traceable author statement

Genes annotated directly (3):
- SerRS (Seryl-tRNA synthetase): involved in, TAS PMID:26761199; IEA; IBA
- SerRS-m (Seryl-tRNA synthetase, mitochondrial): involved in, TAS PMID:26761199; IEA
- Slimp (Seryl-tRNA synthetase-like insect mitochondrial protein): involved in, IEA
